microRNA set: IRE1-mediated unfolded protein response (GO:0036498)
Species: Mus musculus
Database: miEAA, GO Annotations indirect mature

microRNAs (6):
- mmu-miR-181b-5p
- mmu-miR-7b-5p
- mmu-miR-450b-5p
- mmu-miR-129-5p
- mmu-miR-33-5p
- mmu-miR-5110
